potassium ion transport
Sus scrofa, Gene Ontology annotations

The directed movement of potassium ions (K+) into, out of or within a cell, or between cells, by means of some agent such as a transporter or pore.

Identifier: GO:0006813
Synonyms: cellular potassium ion transport
Parent terms: is a metal ion transport
Child terms with annotated genes: potassium ion transmembrane transport (155)
Aspect: biological process
Evidence codes: IBA biological aspect of ancestor; IEA electronic annotation; ISS sequence or structural similarity

Genes annotated directly (2):
- KCNB1 (potassium voltage-gated channel subfamily B member 1): involved in, IEA; ISS
- KCNJ2 (potassium inwardly rectifying channel subfamily J member 2): involved in, IEA; ISS

Genes annotated directly: involved in, IEA (92):
KCNS2, KCNMA1, KCNA2, HCN1, KCNA1, KCNJ1, KCNT2, KCNK5, KCNN4, KCNAB3, KCNG4, KCND3, KCNAB2, KCNJ16, KCNJ3, ATP1A4, KCNT1, KCNF1, KCNJ9, KCNA5, ATP1A1, KCNJ14, AQP1, TMEM43, KCNC2,
KCNA7, KCNH5, ATP4B, KCND2, KCNC3, KCNV1, KCNA3, KCNG1, ATP1B2, KCNJ12, KCNH4, KCNJ6, KCNE3, CNGA4, KCNH8, KCNQ2, KCNQ4, KCNJ8, KCNH3, KCNN1, KCNJ13, KCNE1, KCNG2, KCNV2, ATP1B3,
ATP12A, KCNH7, CNGA2, ATP1A2, HCN2, ATP4A, KCNE2, KCNH6, KCNB2, KCNU1, ATP1B1, KCNK17, KCNJ5, KCNN3, ABCC8, KCNA10, KCND1, KCNC1, A0A287AXL4, HCN4, KCNK6, KCNH1, KCNJ4, KCNC4, KCNS3,
KCNH2, KCNG3, KCNJ15, KCNQ5, KCNJ11, KCNA6, KCNJ10, ATP1B4, KCNS1, KCNQ3, KCNQ1, KCNAB1, KCNN2, ABCC9, KCNA4, HCN3, ATP1A3

Genes annotated directly: involved in, IEA; IBA (4):
- KCNMB1 (potassium calcium-activated channel subfamily M regulatory beta subunit 1)
- KCNMB2 (potassium calcium-activated channel subfamily M regulatory beta subunit 2)
- KCNMB3 (potassium calcium-activated channel subfamily M regulatory beta subunit 3)
- KCNMB4 (potassium calcium-activated channel subfamily M regulatory beta subunit 4)

Further genes annotated to more specific terms (59):
- SLC12A8 (solute carrier family 12 member 8)
- LRRC52 (leucine rich repeat containing 52)
- KCNK12 (potassium two pore domain channel subfamily K member 12)
- LRRC3 (leucine rich repeat containing 3)
- SLC24A2 (solute carrier family 24 member 2)
- KCNK15 (potassium two pore domain channel subfamily K member 15)
- KCNK7 (potassium two pore domain channel subfamily K member 7)
- KCNK2 (potassium two pore domain channel subfamily K member 2)
- KCNE4 (potassium voltage-gated channel subfamily E regulatory subunit 4)
- LRTM2 (leucine rich repeats and transmembrane domains 2)
- KCNK9 (potassium two pore domain channel subfamily K member 9)
- SLC1A3 (solute carrier family 1 member 3)
- LETM1 (leucine zipper and EF-hand containing transmembrane protein 1)
- SLC9A6 (solute carrier family 9 member A6)
- SLC12A4 (solute carrier family 12 member 4)
- P2RX7 (purinergic receptor P2X 7)
- KCNK10 (potassium two pore domain channel subfamily K member 10)
- SLC12A1 (solute carrier family 12 member 1)
- F1SSK0
- KCNK16 (potassium two pore domain channel subfamily K member 16)
- KCNK1 (potassium two pore domain channel subfamily K member 1)
- SLC12A9 (solute carrier family 12 member 9)
- SLC9C1 (solute carrier family 9 member C1)
- LRRC55 (leucine rich repeat containing 55)
- SLC24A3 (solute carrier family 24 member 3)
- FXYD4 (FXYD domain containing ion transport regulator 4)
- SLC24A1 (solute carrier family 24 member 1)
- TMEM38A (transmembrane protein 38A)
- GHITM (growth hormone inducible transmembrane protein)
- SLC9D1 (solute carrier family 9 member D1)
- SNAP25 (synaptosome associated protein 25)
- TRPM5 (transient receptor potential cation channel subfamily M member 5)
- KCNK4 (potassium two pore domain channel subfamily K member 4)
- LRRC26 (leucine rich repeat containing 26)
- LRRC38 (leucine rich repeat containing 38)
- KCNK3 (potassium two pore domain channel subfamily K member 3)
- KCNK13 (potassium two pore domain channel subfamily K member 13)
- SLC9A3 (solute carrier family 9 member A3)
- SLC9A9 (solute carrier family 9 member A9)
- LRRC3C (leucine rich repeat containing 3C)
- SLC12A2 (solute carrier family 12 member 2)
- CCDC51 (coiled-coil domain containing 51)
- SLC12A7 (solute carrier family 12 member 7)
- SLC9A1 (solute carrier family 9 member A1)
- A0A5G2RAL2
- PKD2 (polycystin 2, transient receptor potential cation channel)
- SLC12A3 (solute carrier family 12 member 3)
- PKD2L1 (polycystin 2 like 1, transient receptor potential cation channel)
- KCNE5 (potassium voltage-gated channel subfamily E regulatory subunit 5)
- TMEM175 (transmembrane protein 175)
- SLC9A8 (solute carrier family 9 member A8)
- SLC12A5 (solute carrier family 12 member 5)
- SLC9A4 (solute carrier family 9 member A4)
- SLC24A4 (solute carrier family 24 member 4)
- SLC24A5 (solute carrier family 24 member 5)
- WNK4 (WNK lysine deficient protein kinase 4)
- SLC12A6 (solute carrier family 12 member 6)
- TMEM38B (transmembrane protein 38B)
- SLC9A5 (solute carrier family 9 member A5)
